Organism: Homo sapiens
Source: ChEA3, Enrichr query co-occurrence library
Content: the 300 genes that most often appear with the factor in gene lists submitted for enrichment analysis

Co-occurring genes (296):
PAX3, SLC6A2, PRDM16, PAX6, CACNA1A, GATA3, LMX1B, HHAT, PAX5, CHD6, PROX1, ESRRG, MECOM, MSX1, EBF3, GRIK3, BCL11B, PITX2, LPAR1, POU4F1, DLEC1, ZBTB16, ONECUT2, KIF26B, LHX1,
ANK1, EBF1, ZFHX3, RUNX1, GATA4, ZIC1, LMX1A, ALX4, NR2F2, PAX2, LHX2, CASZ1, FOXB1, TFAP2B, ESR1, AJAP1, EN2, NTRK2, MSX2, EBF2, NFIB, EN1, CUX2, LHX9, NPAS3,
DMRTA2, NTN1, GLI2, NPPC, OTX2, PXDN, CDH4, SOX2, SOX9, FGFR1, NR5A1, FOXD3, IRX5, ONECUT1, MEIS1, TBX15, LHX5, MEIS2, IRX3, ASCL1, AURKB, CACNA1E, LEF1, NFIA, POU3F2,
ZIC4, PRRX1, SOX11, GFRA1, FGFR2, FOXC1, COL2A1, PLPPR3, RBFOX1, GBX2, RUNX3, RFX4, POU3F3, BCL11A, IGSF21, IRX1, BMP7, NR2E1, DLK1, SALL1, TCF7L2, EMX2, POU3F1, FZD9, PTP4A3,
DDR2, UNCX, MRTFA, EMX1, SIX3, WNT4, ID3, CYP26B1, BHLHE40, EGR3, BARHL2, TBX3, NCOA3, MYOD1, KCNMA1, TENM4, CELSR1, MAFB, OTX1, TFAP2A, BDNF, RUNX1T1, FOXA1, SOX1, CDH13,
CXCR4, NR5A2, DLX2, TAL1, PDGFRA, CADPS2, SIX2, EYA2, LRIG1, IGFBP5, LHFPL3, INSM1, SP8, PITX1, DCC, LHX4, LHX8, TBX5, EGR2, SLIT1, EPHA2, IGF2BP1, PCDH8, CBLN1, SIM2,
FOXP1, RET, GRIN2A, EGR1, DLGAP2, DPYSL2, TBX1, DLX1, IRX2, CCND2, TGFB2, KLF4, EGFR, SOX6, EOMES, OSER1, ISL1, GATA2, CDH23, SALL3, ERBB4, WT1, LBX1, ZIC2, WNT7B,
EPHA4, LOXL2, EFNA5, SHOX2, CAMTA1, TINAGL1, SFRP1, EPHB1, ATF3, DAB1, OPCML, TRPM2, CDH19, EPHB2, DLX5, OLIG2, CDH11, FOXG1, E2F2, SHANK2, GDNF, NFATC2, CCN1, SDK1, SLIT3,
NHLH2, FGFR3, PRMT8, FOS, FOXQ1, NR4A2, ADGRB1, PRKG1, OLFM1, TEAD1, BARX2, PBX1, SORCS2, WNT3A, WNT1, SATB2, SERPINB8, PKNOX2, NRXN3, NR2F1, WNT5A, FOSL2, RGMA, NCAM1, PTPRN2,
IGF2, CADM1, TBX4, ADARB2, DACH1, FEZF2, PRDM1, MYCN, CELF4, NGFR, FOXA2, DPP6, HOOK2, LGALS12, TP73, BCL2, CAMK2N1, DLL1, ETV1, HOXC10, HOXA5, GAD1, NFIX, PDE10A, SORCS1,
TFAP2C, HIVEP3, NELL1, HLX, SFRP2, HOOK1, RELN, POU4F2, BMP4, NELL2, EPHA10, EPHA8, SLIT2, COL4A2, NEUROG1, NXPH1, DBX1, ASIC2, IRX4, RYR2, FBN2, NFASC, STOX2, NPTX2, CCND1,
FOXC2, EYA4, CNTN2, NEUROD1, THBS1, PCDHGA5, LGR5, FLI1, CDH22, SOX5, NTM, FOXF2, NRN1, RUNX2, NFATC1, BTG2, WNT2B, NRG1, UNC5B, HMGA2, SIX1

Transcription factor: PAX7 (paired box 7)
